# Intermediate progenitor cell, Fetal brain

Organism: Homo sapiens
Source: CellMarker 2.0
Tissue: Fetal brain
Condition: normal

Marker genes (1):
- EOMES (eomesodermin): reported as TBR2; experiment (PMID 34161264)

Papers: Early role for a Na +,K +-ATPase ( ATP1A3) in brain development. Proceedings of the National Academy of Sciences of the United States of America 2021 (PMID 34161264)
